Organism: Mus musculus
Source: MSigDB 2026.2.Mm, Mammalian Phenotype Ontology

Members (5):
- Cd109 (CD109 antigen)
- Fa2h (fatty acid 2-hydroxylase)
- Ppp2r5a (protein phosphatase 2, regulatory subunit B', alpha)
- Scd2 (stearoyl-Coenzyme A desaturase 2)
- Zdhhc21 (zinc finger, DHHC domain containing 21)

Gene list: MP_SEBACEOUS_GLAND_HYPERPLASIA
increase in the number of normal cells in normal arrangement in the sebaceous glands, typically resulting in increased size
Exact source: MP:0009794
